BBX
Homo sapiens, Harmonizome dataset Pathway Commons Protein-Protein Interactions

bobby sox homolog (Drosophila).  (NCBI Entrez Gene Database, 56987)

Link: http://www.ncbi.nlm.nih.gov/gene/56987
Set type: interacting protein
Association: protein-protein associations from low-throughput or high-throughput protein-protein interaction data
Measurement: association by data aggregation

Genes (100):
ACADM, ADH5, ADNP, APP, ARID4A, ARID4B, ARID5B, BCL11A, BCL11B, BEND3, BRMS1, BRMS1L, CDK2AP1, CDYL, CHD3, CHD4, CSNK2A1, CSNK2B, CTBP1, DNTTIP1, EHMT2, ELAVL1, EMSY, ESD, GATAD1,
GATAD2A, GATAD2B, GSE1, HDAC1, HDAC2, HDIP1, HMG20A, HMG20B, HSP90AA1, HSP90AB1, IDH2, IKZF1, IKZF2, ING1, ING2, KDM1A, KDM5A, KPNA1, KPNA3, KPNA4, KPNA6, MBD2, MBD3, MIDEAS, MIER1,
MIER2, MIER3, MTA1, MTA2, MTA3, NEDD4L, PFDN2, PFDN5, PFDN6, PHF12, PHF21A, PWWP2A, RB1, RBBP4, RBBP7, RCOR1, RCOR2, RCOR3, RERE, RPA1, RPA2, RPA3, RREB1, SAP130, SAP30,
SAP30L, SIN3A, SIN3B, SINHCAF, SUDS3, SUMO2, TBL1XR1, TNRC18, TRERF1, TRMT61A, UBC, VBP1, WDR5, ZBTB2, ZMYM2, ZMYM3, ZMYND8, ZNF217, ZNF512B, ZNF516, ZNF521, ZNF592, ZNF609, ZNF687, ZNF827
